Set: centriole (GO:0005814)
Species: Drosophila melanogaster
Database: FlyEnrichr library GO Cellular Component 2018
Set type: genes annotated to a Gene Ontology cellular component

Genes (27):
ana1, ana2, ana3, asl, Cam, Cby, Cep135, CG45105, CG7131, CG9286, Cnb, cnn, Cp110, ctp, fzr, IFT52, mts, nompB, Plp, polo, Pp2A-29B, Rcd4, SAK, Sas-4, Sas-6,
spd-2, unc
